Pathway: Sepiapterin Reductase Deficiency
Species: Mus musculus
Database: PathWhiz, Enrichment Map gene sets
Identifier: PW000467
Note: members projected from human orthologs

Genes (8):
- Akr1b1 (aldo-keto reductase family 1 member B)
- Cbr1 (carbonyl reductase 1)
- Dhfr (dihydrofolate reductase)
- Gch1 (GTP cyclohydrolase 1)
- Gchfr (GTP cyclohydrolase I feedback regulator)
- Pts (6-pyruvoyl-tetrahydropterin synthase)
- Qdpr (quinoid dihydropteridine reductase)
- Spr (sepiapterin reductase)
